Gene list: Generalized pseudohypoaldosteronism type 1 ORPHA:171876
Species: Homo sapiens
Database: Enrichr library Orphanet Augmented 2021
Set type: genes associated with a disease
Resource: http://www.orphadata.org/

Genes (100):
AGR2, AGR3, ALDH3B2, AP1M2, ATP2C2, B3GNT3, BICDL2, C1orf116, C1orf210, C6orf132, CAPN13, CBLC, CD164L2, CDH1, CDH3, CGN, CHMP4C, CLDN3, CLDN4, CLDN7, CLDN8, CRB3, CWH43, CXCL17, DUOXA1,
EHF, ELF3, EPCAM, EPN3, ERBB3, ESRP1, ESRP2, EVPL, FUT3, FXYD3, GGT6, GJB3, GRB7, GRHL2, GRHL3, IL20RA, ILDR1, INAVA, IRF6, ITGB6, KDF1, KRT15, KRT19, KRT6A, LAD1,
MAB21L4, MAL2, MARVELD2, MARVELD3, MPZL2, MYO5B, NECTIN4, OVOL1, OVOL2, PKP3, PLA2G4F, PPL, PROM2, PRR15L, PRSS22, PRSS8, RAB25, RBBP8NL, S100A14, SACK1E, SACK1F, SCEL, SCNN1A, SCNN1B, SCNN1G,
SDR16C5, SERPINB3, SERPINB5, SFN, SLC44A4, SLC52A3, SLC6A14, SMIM22, SOWAHB, SPINT1, ST14, STAP2, SYT8, TACSTD2, TFCP2L1, TMC4, TMEM125, TMEM184A, TMEM61, TMPRSS2, TMPRSS4, TRIM29, TSPAN1, VWA2, WFDC2
